Gene group: Histidine triad superfamily
Species: Homo sapiens
Database: HGNC gene groups
Description: References: PMID:21316334.
Identifier: HGNC group 1811

Members (7):
APTX, DCPS, FHIT, GALT, HINT1, HINT2, HINT3
